Organism: Danio rerio
Source: Gene Ontology annotations
Aspect: molecular function
Evidence codes: ISS sequence or structural similarity

Genes annotated directly (1):
- slc25a40 (solute carrier family 25 member 40): enables, ISS

GO term: glutathione transmembrane transporter activity
Enables the transfer of glutathione, the tripeptide glutamylcysteinylglycine, from one side of a membrane to the other.
Identifier: GO:0034634
Parent terms: is a tripeptide transmembrane transporter activity; is a modified amino acid transmembrane transporter activity; is a sulfur compound transmembrane transporter activity
